Gene set: MP_ABNORMAL_OVIDUCT_SIZE
Species: Mus musculus
Database: MSigDB 2026.2.Mm, Mammalian Phenotype Ontology
Description: anomaly in the average size of the tube through which the ova pass from the ovary to the uterus
Exact source: MP:0009063

Members (9):
- Foxc1 (forkhead box C1)
- Gmnc (geminin coiled-coil domain containing)
- Pax8 (paired box 8)
- Wnt7a (WNT family member 7A)
- Safb (scaffold attachment factor B)
- Vgf (VGF nerve growth factor inducible)
- Postn (periostin, osteoblast specific factor)
- Cbl (Cbl proto-oncogene)
- Wnt9b (WNT family member 9B)
